# Dimeric alpha-beta barrel

Organism: Homo sapiens
Source: Harmonizome dataset InterPro Predicted Protein Domain Annotations
Set type: protein domain
Association: protein-protein domain associations by sequence similarity to domain signatures
Measurement: association by computational motif search

Genes (7):
- NECAB1 (N-terminal EF-hand calcium binding protein 1)
- NIPSNAP2 (nipsnap homolog 2)
- NIPSNAP3A (nipsnap homolog 3A)
- NECAB3 (N-terminal EF-hand calcium binding protein 3)
- NIPSNAP3B (nipsnap homolog 3B)
- NECAB2 (N-terminal EF-hand calcium binding protein 2)
- NIPSNAP1 (nipsnap homolog 1)

Link: https://www.ebi.ac.uk/interpro/entry/IPR011008
